Organism: Homo sapiens
Source: ChEA3, GTEx co-expression library
Content: the 300 genes whose expression follows the factor's most closely across GTEx samples

Co-expressed genes (300):
DNAJC18, ZNF415, AMZ2P1, ZNF571-AS1, AMZ2, NME5, CFAP36, AZIN2, CIBAR1, ZNF569, KLHDC9, ULK2, MFF, IFT38, IGSF11, ZNF177, MORF4L1, LINC00882, GLIPR1L2, DDX25, CCDC88A, FAM229B, IFT22, FAM216A, MORN2,
EFCAB11, ANKRD45, SRSF12, CDKL3, AP2B1, PTDSS2, ZNF709, CBX1, GPBP1, MIMT1, DZIP1, SPATA7, CASC2, APPBP2, ZNF607, WDR48, SRPK2, TSPYL5, FBXO15, ANKRD42, NEK4, RFX4, PACRGL, PPIL6, ZNF546,
ZFHX2, LRRCC1, CCDC181, ABCA17P, COPRS, LRTOMT, MCMDC2, TCFL5, CETN3, DBF4B, CYP51A1-AS1, IQCK, LNP1, BSN-DT, OSCP1, STPG1, CCDC34, LRRC27, SPACA9, LRRC34, KLHDC3, TTBK2, CCDC121, SSX2IP, TMEM232,
MEIG1, HLTF, FUZ, DZIP3, GRK4, CCDC180, TSNAXIP1, PDE6D, LRRC73, PIERCE1, CKAP5, CCDC91, LINC01664, ZMYND12, ANKRD19P, RND2, TBC1D26, DPCD, DDHD1, CCDC90B, RIPK1, C16orf46, ARHGAP35, SH3GL3, IFT88,
EPHA6, LMLN, RPGRIP1L, SENP2, DPY19L2P4, DRC9, PDXK, WASHC3, BBX, ADO, ZFP28, CDKL2, METTL6, HIPK4, DNAL1, LRRC37A6P, TPGS2, FAM149B1, TBPL1, TCEA2, SNAPC3, WDR55, IQCE, GNL1, CBY3,
CCDC74B, ANKRD30BL, ZNF667-AS1, LRRC8C-DT, PPM1E, ERICH3, RAB28, GUCA1A, ROCK1P1, MOK, PJVK, IBA57-DT, TP53TG5, LZTFL1, MIR4300HG, CCDC74A, ARHGAP33, SPMIP6, FAM181A, SCCPDH, FAM135B, GET1, GPR137, FAM161B, NEK11,
CENPS, STKLD1, SYCE1, PNMA1, UBE2N, GRIK5, SLC9C2, C22orf31, LEKR1, PPP1R7, CCNY, CCDC171, PRR19, LIAT1, HDGFL3, SPA17, MNS1, IFT46, KHDRBS3, PLCH1, PPP1R42, DNAL4, LINC01356, DCC, CALM2,
EFCAB6, C2orf42, FAM228B, GIT1, ZNF829, ALMS1, ARL6, TTLL1, PPEF1, EIF4G3, TPTE2, SPATA6, CHCHD6, PIAS2, DYNLT2B, ZBED8L, DNAI7, CCDC89, ZNF391, ZNF233, KPNA5, TRIM36, APH1B, LIN28B, GAS2L1P2,
MEA1, SCAND3, SPATA20, GSTM3, MARCHF11, ASXL3, SAMD15, CCDC136, PTPRG-AS1, TDRKH, TTC23L, POLR1HASP, HDAC11, NDUFAF3, TEX26, TTLL5, DNALI1, SPAG16, ODAD4, DRC10, C18orf54, SPATA17, TIGD4, WASF1, SOHLH2,
HDAC2-AS2, LRRC23, AP3M2, PWRN1, IFI27L1, DYNLRB2, LRRIQ3, DYRK4, PIH1D2, KIF17, EVI5L, PDZD9, IQCH, HSF2BP, ST7-OT4, GARIN5A, CATSPERT, TSGA10, SLC9B1, FAHD2B, TOMM34, TTLL9, DRC5, CRACD, RIBC1,
EFHB, DRC2, ZFP90, QRICH2, AFG1L, TMEM191C, GPR156, GPR135, DAW1, GKAP1, SCNN1D, ZIM2, KCTD13, RGS22, DEUP1, MROH8, C1orf141, CFAP206, GALNTL5, CFAP300, ELP5, ZMYM4, C9orf50, EFCAB10, C20orf96,
FAM161A, CATSPERE, PRRC2A, DBIL5P, TTLL13, SPATA33, TEKT3, CCNYL2, CFAP184, CCDC148, FAM184A, WDR93, ODAD2, HSPA4L, IFT122, MLF1, SPESP1, FAM225A, CIMIP6, LRRC9, TTC21A, SWI5, STMN1, KDM4D, PACRG

Transcription factor: ZNF610 (zinc finger protein 610)
